Relations of Homo sapiens TSSK3 in MSigDB transcription factor motif sets, through Pathway Commons

TSSK3 has its expression controlled by AR; ARNT; CUX1; DBP; ESRRA; GATA1; GTF3A; HIF1A; HSF1; HSF2; MAZ; MEF2A; MYC; NR3C1; POU3F2; SMAD1; SOX9; SP1; TEF; TFAP2A; TFAP2C; VDR; YY1.